PD228493
Homo sapiens, Probes & Drugs

Targets (5):
- KLF5 (KLF transcription factor 5): cellular pActivity 5.73
- KMT2A (lysine methyltransferase 2A): biochemical pActivity 4.6
- LMNA (lamin A/C): biochemical pActivity 5.3
- MAPT (microtubule associated protein tau): biochemical pActivity 5.08
- MEN1 (menin 1): biochemical pActivity 4.6
